ZKSCAN5 (zinc finger with KRAB and SCAN domains 5)
Homo sapiens, ChEA3 tissue library, cervix

Content: genes co-expressed with the factor in samples of this tissue

Co-expressed genes (300):
ST7L, ZNF79, NUP210L, BTBD18, RP11-63K6.1, WDR38, MED9, ZSCAN25, CYCSP2, AC073063.10, RP13-488H8.1, TIMM10B, MCTS2, SEBOX, H4C15, AC012314.19, STK16, CLDN19, RP11-5P18.1, FAM86B3P, SENP3-EIF4A1, RPL7AP65, AC004980.7, RP11-744K17.8, ZNF263,
CH17-38B12.4, ZNF8-ERVK3-1, RRP8, AC073072.1, RP3-522J7.5, RP11-697E2.6, RP13-122B23.9, LNP1, METTL23, AL365181.1, CTC-571O20.1, CHRNG, TGIF1, MYL6BP1, EPB42, ANKLE1, ZNF530, MTND1P9, ZNF394, C2orf42, HASPIN, GARIN5B, RP11-745A24.1, LINC03040, ALG1L13P,
PABPC1P1, AP000662.9, MARCHF10, RP11-1017G21.3, NENFP1, SYS1, TUBB1, PPIHP1, KCNJ12, PRR3, SLC25A44, TMOD4, PTGDR2, TSSK4, RP11-408I18.9, RP11-613C6.4, SLC35G6, SLA2, LL0XNC01-138C3.2, PARP8, KCNJ18, CIMAP1A, PDE12, RP11-173M1.5, RP11-333E13.2,
ZMYND19P1, DOC2GP, MEMO1P4, RP11-757C15.4, RHOQP1, PPP1R1B, BEST1, AC019206.1, DNAJC30, BRF2, ABHD14A-ACY1, FTLP8, RP11-98D18.7, SLC2A3P4, ZNF576, SH2D2A, AP001187.11, RP11-480D4.4, CTD-2320J21.1, RP11-479I16.2, RPS20P21, RPL31P52, SPRYD4, GABPB1, HEXIM2,
RPL29P14, ATP6V0A4, VPS33B, RBM4, RP11-792A8.3, ZNF35, JMJD6, CAND2, TRNT1, RP11-305E17.4, NUCLEOLINP1, ABLIM2, DYNAP, PEX12, NTRK1, MYRF, RPL3L, RP11-430L17.1, RP11-505K9.3, DNM1P38, RP11-548K12.4, H1-12P, DPRXP1, H2BC20P, ELOCP28,
TULP1, ZC3H12A, AC010522.1, AC138744.2, ARFIP2, CATSPERH, SMG8, THRSP, DOCK3, RPL7P30, AC107081.1, C10orf55, HMBS, SLC10A1, TPI1P2, RP1-128O3.5, GDF9, NIFKP9, TP53TG5, TMPOP2, CTC-308K20.4, RP11-109L13.5, RP11-474L11.5, B3GALT4, MOCS3,
EIF1AD, C20orf144, MRPL53P1, CRIPTOP7, LEAP2, AL358852.1, RBM15, TTLL13, HIGD1AP13, TMEM95, MAGEA2B, FBXO47, ZNF408, KLF4P1, TCTA, C9orf43, AC083855.5, RP1-261D10.1, RP11-407P18.1, ADAM24P, RP11-392O18.2, GGNBP1, RP11-71H17.1, ACSM6, MRPS10P1,
SSR4P1, TPH2, RPL29P2, AIFM3, RP11-203M5.6, CEP44, OR7A5, HNRNPA3P9, RP11-365D23.2, MIP, TEX22, SNX32, ATP6V0E1P1, LEKR1, RP11-760D2.12, RP11-680G24.4, RP11-779O18.2, GPR61, OR8B9P, AXDND1, ATP4A, VN1R2, IFITM9P, ZKSCAN8P1, RAD1,
AC109631.1, ZNF7, POTEH, RP11-1109M24.12, RP11-512N21.1, ADGRF3, FBXL12, CH17-53B9.4, H4C10P, PDSS1P2, RP11-793H13.10, ARPC5L, C12orf76, GGCX, GOSR2, ARFGAP2, TRIM11, PMS2CL, RP1-39G22.4, ELP6, HSPA8P3, BEST4, NOP16, TIGD6, CTD-2301A4.1,
P2RX5-TAX1BP3, MLLT11, ZNF16, TUBB8P1, RP11-667M19.4, CALR3, RPS3AP2, RP11-22C8.1, AQP2, MED26, TSSK6, AC011406.2, CTC-370J7.1, RP11-864G5.7, ARIH2OS, DQX1, WSCD1, UBE2FP3, RP11-200A13.3, RPS15AP11, DYNLT2, ARMC7, TMT1AP1, RP11-789L4.1, LL0XNC01-39B3.1,
OR7E18P, HIGD2B, RPS2P6, TRIM58, CIMIP2A, TLCD1, RIBC1, RPL7AP6, RP11-397P13.6, RNF151, RP1-130L23.1, RP11-109P14.8, ARC, RABL2A, TSGA10IP, PPP1R27, DIS3L2P1, ST13P21, H2AC1, HIGD1AP5, LHFPL5, CPN2, TREHP1, CREB3L4, STX16-NPEPL1,
ABCA17P, NPM1P19, SURF1, SMIM12, RP11-117N2.2, RP5-1047A19.6, ZNF789, AC090958.1, DNAJB7, MTO1, RP11-745A24.3, MYT1L, PCID2, RP13-1056D16.2, SPATA31H1, RPL7P42, RP11-299J3.6, CRIPTOP2, CTD-2623H2.7, ZNF304, PXT1, AL022578.1, C12orf57, SUPT4H1P1, HARS1
